dol-P-Man:Man(7)GlcNAc(2)-PP-Dol alpha-1,6-mannosyltransferase activity
Homo sapiens, Gene Ontology annotations

Catalysis of the reaction: an alpha-D-Man-(1->2)-alpha-D-Man-(1->2)-alpha-D-Man-(1->3)-[alpha-D-Man-(1->2)-alpha-D-Man-(1->3)-alpha-D-Man-(1->6)]-beta-D-Man-(1->4)-beta-D-GlcNAc-(1->4)-alpha-D-GlcNAc-diphospho-di-trans,poly-cis-dolichol + a di-trans,poly-cis-dolichyl beta-D-mannosyl phosphate = an alpha-D-Man-(1->2)-alpha-D-Man-(1->2)-alpha-D-Man-(1->3)-[alpha-D-Man-(1->2)-alpha-D-Man-(1->3)-[alpha-D-Man-(1->6)]-alpha-D-Man-(1->6)]-beta-D-Man-(1->4)-beta-D-GlcNAc-(1->4)-alpha-D-GlcNAc-diphospho-di-trans,poly-cis-dolichol + a di-trans,poly-cis-dolichyl phosphate + H+.

Identifier: GO:0052917
Synonyms: dolichyl-P-mannose:Man(7)GlcNAc(2)-PP-dolichyl mannosyltransferase activity; dolichyl-pyrophosphate Man7GlcNAc2 alpha-1,6-mannosyltransferase activity
Parent terms: is a alpha-1,6-mannosyltransferase activity; is a GlcNAc(2)-PP-Dol mannosyltransferase activity
Aspect: molecular function
Evidence codes: EXP inferred from experiment; IEA electronic annotation; IMP mutant phenotype

Genes annotated directly (1):
- ALG12 (ALG12 alpha-1,6-mannosyltransferase): enables, IMP PMID:11983712; IMP PMID:12093361; EXP PMID:12217961; IEA
